Disease: Acute Lung Injury
Species: Homo sapiens
Database: Rat Genome Database disease ontology annotations
Description: A condition of lung damage that is characterized by bilateral pulmonary infiltrates (PULMONARY EDEMA) rich in NEUTROPHILS, and in the absence of clinical HEART FAILURE. This can represent a spectrum of pulmonary lesions, endothelial and epithelial, due to numerous factors (physical, chemical, or biological).
Identifier: DOID:9004610
Synonyms: Acute Lung Injuries
Parent terms: is a Lung Injury
Evidence codes: EXP inferred from experiment; IAGP association of genotype and phenotype; IDA direct assay; IEP expression pattern; IMP mutant phenotype; ISO sequence orthology

Genes annotated directly (177):
- ACE: treatment, ISO PMID:29990483
- ACE2: EXP from CTD PMID:27302421; ISO PMID:25391767 | severity, ISO PMID:16001071 | treatment, IDA PMID:16001071; ISO PMID:29990483
- ACKR1: ISO PMID:38937456 | disease progression, IAGP PMID:22207676
- ACVR1: EXP from CTD PMID:21297076
- ADAR: treatment, ISO PMID:18520702
- ADIPOQ (adiponectin, C1Q and collagen domain containing): ISO PMID:22156343 | treatment, ISO PMID:23522481
- ADRA2A: ISO PMID:21542970
- AFF4: treatment, ISO PMID:31466050
- AGER: ISO PMID:23576805
- AKAP12: ISO PMID:23912647
- AKT1: severity, ISO PMID:23904165
- ALB: ISO PMID:22592748
- ALOX15: ISO PMID:19752233
- APOA1: EXP from CTD PMID:20972769
- AQP5: ISO PMID:24806323
- ASCL1: EXP from CTD PMID:20554700
- BAX: ISO PMID:20663300
- BCL2: ISO PMID:20663300 | treatment, ISO PMID:22360954; ISO PMID:22455798
- C3: treatment, ISO PMID:22763771
- CASC2: IMP PMID:33174006
- CASP12: treatment, ISO PMID:30465396
- CASP3: EXP from CTD PMID:32062619 | treatment, ISO PMID:29755641
- CASP8: treatment, ISO PMID:29755641
- CAT: EXP from CTD PMID:15612528
- CAV1: treatment, ISO PMID:24919947
- CCL2: ISO PMID:21767135
- CCL4: ISO PMID:10679105; ISO PMID:21767135; ISO PMID:21906407
- CCR1: ISO PMID:17312463
- CD36: ISO PMID:18483551
- CRLF2: ameliorates, ISO PMID:26617780
- CXCL1: ISO PMID:10069420
- CXCL2: EXP from CTD PMID:27525872; ISO PMID:10069420; ISO PMID:15557650; 1 more
- CXCL5: ISO PMID:15557650; ISO PMID:7814607
- CXCL6 (C-X-C motif chemokine ligand 6): ISO PMID:15557650; ISO PMID:7814607
- CXCL8: disease progression, IEP PMID:28506137
- CXCR2: treatment, ISO PMID:17014919
- CYP1A1: ISO PMID:16882535; ISO PMID:18367723
- CYSLTR1: treatment, ISO PMID:27703200
- DDIT3: treatment, ISO PMID:30465396
- EDN1: EXP from CTD PMID:16625121
- EGFR: ISO PMID:20935109
- ELANE: ISO PMID:18283562 | treatment, ISO PMID:15257085; ISO PMID:17203197
- EPHX1: EXP from CTD PMID:26840748
- EPHX2: ISO PMID:22051199
- ERN1: treatment, ISO PMID:30465396
- F2: ISO PMID:22804886
- F3: ISO PMID:21964405
- FADD: treatment, ISO PMID:24122010
- FAS: EXP from CTD PMID:11778176
- FASLG: EXP from CTD PMID:11778176
- FCGR1A: ISO PMID:19106808
- FCGR2A: ISO PMID:19106808
- FCGR2B: treatment, ISO PMID:19106808
- FGA: ISO PMID:22804886
- FLT1: ISO PMID:21528367
- FOXA1: ISO PMID:19649697
- GJA1: treatment, ISO PMID:23576849
- GOT1: ISO PMID:25581610
- GPNMB: EXP from CTD PMID:38166464
- GSR: ISO PMID:7896613
- GZMB: ISO PMID:20018616
- HMGB1: treatment, ISO PMID:19766246; ISO PMID:23874764; ISO PMID:30465396
- HMGCR: ISO PMID:16922808
- HMOX1: ISO PMID:20850789 | treatment, ISO PMID:20360627
- HNRNPC: ISO PMID:19029002
- HSPA12B: EXP from CTD PMID:38901789
- HSPA5: treatment, ISO PMID:30465396
- ICAM1: EXP from CTD PMID:17973899 | treatment, ISO PMID:20569121; ISO PMID:31693211
- IDO1: treatment, ISO PMID:25278421
- IFNG: ISO PMID:21767135
- IL10: IAGP PMID:30412745; ISO PMID:23801594 | treatment, ISO PMID:23902576
- IL12B: treatment, ISO PMID:31693211
- IL13: ISO PMID:15461830
- IL17A: EXP from CTD PMID:28600744 | treatment, ISO PMID:24548428; ISO PMID:32916233
- IL17C: treatment, ISO PMID:32916233
- IL17F: treatment, ISO PMID:24548428; ISO PMID:32916233
- IL18: treatment, ISO PMID:24223666
- IL1B: EXP from CTD PMID:32062619; ISO PMID:20153312; ISO PMID:20663306; 3 more | treatment, ISO PMID:22360954; ISO PMID:31693211; ISO PMID:9933740
- IL1RN: ISO PMID:15970097; ISO PMID:8613550
- IL2: ISO PMID:21767135
- IL22: ISO PMID:20498020
- IL33R: EXP from CTD PMID:21352201; ISO PMID:21352201
- IL4: treatment, ISO PMID:24681349
- IL4I1: EXP from CTD PMID:36537648
- IL6: EXP from CTD PMID:32062619; ISO PMID:19995278 | treatment, ISO PMID:22360954; ISO PMID:31693211
- INS: treatment, IDA PMID:16143347
- IRAK3: ISO PMID:21577093
- IRAK4: treatment, ISO PMID:28363843; ISO PMID:36076574
- ITGAM: treatment, ISO PMID:1347308; ISO PMID:16096539
- ITGB2: ISO PMID:1374449
- JAK3: ISO PMID:22359619
- KDR: ISO PMID:21528367
- LPCAT1: treatment, ISO PMID:25319916
- LTB4R2: severity, ISO PMID:27703200
- LY96: treatment, ISO PMID:23428646; ISO PMID:27118147; ISO PMID:31693211
- MFN1 (mitofusin 1): ISO PMID:25560372
- MFN2: ISO PMID:25560372
- MICA: treatment, ISO PMID:22360954; ISO PMID:22455798
- MIR155: ISO PMID:27371731 | treatment, ISO PMID:28125526; ISO PMID:30220274; ISO PMID:31949845
- MIR21: ISO PMID:30542412
- MIR223: severity, ISO PMID:28931657 | treatment, ISO PMID:32226458
- MIR330: ISO PMID:24806323
- MIR483: EXP from CTD PMID:32062619
- MIR96: ISO PMID:24806323
- MIR99B: EXP from CTD PMID:33109608
- MMP2: ISO PMID:23040778
- MMP7: ISO PMID:21567117
- MMP9: ISO PMID:23040778
- MPO: ISO PMID:22092133
- MT-CO2: treatment, ISO PMID:31693211
- MT1X (metallothionein 1X): ISO from CTD PMID:16166738
- MT2A: ISO from CTD PMID:16166738
- MYD88: EXP from CTD PMID:38735591
- MYLK: EXP from CTD PMID:19374788; IAGP PMID:16399953
- NEAT1: EXP from CTD PMID:34687491
- NFE2L2: EXP from CTD PMID:24812154
- NGF: ISO PMID:17673270
- NLRP3: EXP from CTD PMID:33012731
- NOD2: treatment, ISO PMID:22575870
- NOS2: ISO PMID:12773330; ISO PMID:12972406; ISO PMID:16882535; 2 more | treatment, ISO PMID:31693211; ISO PMID:9933740
- NPPA: IDA PMID:23422200
- NQO1 (NAD(P)H quinone dehydrogenase 1): treatment, ISO PMID:24669282; ISO PMID:28065220
- OPA1: ISO PMID:25560372
- P2RY12: ISO PMID:21841533
- PAK1: ISO PMID:23546543
- PARP1: ISO PMID:16127429
- PAWR: ISO PMID:17136598
- PECAM1: ISO PMID:22592748
- PFKFB3: ISO PMID:31167111
- PGF: EXP from CTD PMID:39233289
- PIK3CG: ISO PMID:11714830; ISO PMID:22198681
- PLA2G2A: severity, ISO PMID:19235614
- PLAU: ISO PMID:21473829 | treatment, ISO PMID:23324284
- PPARG: EXP from CTD PMID:21153920; ISO PMID:16083301
- PRDM1: EXP from CTD PMID:33109608
- PRKAA1: ISO PMID:21595935
- PROC: treatment, IDA PMID:16553944; IDA PMID:18367148
- PROCR: treatment, ISO PMID:20095324
- PTGDR2: ameliorates, ISO PMID:30951719
- PTGS2: ISO PMID:19567182; ISO PMID:20926798
- SCGB1A1: ISO PMID:16226776; ISO PMID:18420837
- SCNN1A: ISO PMID:19150416; ISO PMID:23061076 | treatment, ISO PMID:24938646
- SCNN1B: ISO PMID:19150416 | treatment, ISO PMID:23061076
- SCNN1G: ISO PMID:19150416 | treatment, ISO PMID:23061076
- SELE: treatment, ISO PMID:22360954; ISO PMID:22455798
- SELP: treatment, ISO PMID:22360954; ISO PMID:22455798
- SERPINC1: treatment, IDA PMID:17940748
- SERPINE1: ISO PMID:10745022 | treatment, ISO PMID:18182560; ISO PMID:25934465
- SERPING1: treatment, IDA PMID:11685347
- SFTPA1: IEP PMID:8569184
- SFTPB: treatment, ISO PMID:22295533
- SFTPD: EXP from CTD PMID:30060251
- SIRT2: EXP from CTD PMID:32063085
- SLPI: severity, ISO PMID:10092827 | treatment, ISO PMID:25466948
- TAC1 (tachykinin precursor 1): ISO PMID:19797759
- TACR1: ISO PMID:18523300
- TFF1: EXP from CTD PMID:19880587
- TFF2: EXP from CTD PMID:19880587
- TGFB1 (transforming growth factor beta 1): EXP from CTD PMID:16100012 | treatment, ISO PMID:25278421
- THBD: IMP PMID:19536047; ISO PMID:19342415 | treatment, ISO PMID:20095324
- TIMP2: severity, ISO PMID:10092827
- TLR2: treatment, ISO PMID:22982561; ISO PMID:23428646; ISO PMID:25224460; 3 more
- TLR4: ISO PMID:19567182 | treatment, ISO PMID:22982561; ISO PMID:23428646; ISO PMID:27118147; 3 more
- TNF: EXP from CTD PMID:34390737; IAGP PMID:30412745; ISO PMID:19106808; 1 more | treatment, ISO PMID:11129814; ISO PMID:31693211
- TNFAIP6: EXP from CTD PMID:26313688
- TNS1: ISO PMID:22447970
- TREM1: ameliorates, ISO PMID:26832696 | exacerbates, ISO PMID:26832696
- TRPA1: treatment, ISO PMID:32388008
- TRPV1: treatment, ISO PMID:32388008
- TSLP: treatment, ISO PMID:26617780
- TXN: EXP from CTD PMID:16298680
- USP18: EXP from CTD PMID:33930521
- VCAM1: treatment, ISO PMID:22360954; ISO PMID:22455798; ISO PMID:31693211
- VEGFA: EXP from CTD PMID:39233289; ISO PMID:21528367
- VIP: EXP from CTD PMID:8643465; ISO PMID:20441697
- XDH: treatment, ISO PMID:9655743
- ZC3H12A: severity, ISO PMID:23422584

Shown not to apply (2):
- IL10 : no association, IAGP PMID:30412745
- TNF : no association, IAGP PMID:30412745
